GO term: cyclin D3-CDK6 complex
Species: Gallus gallus
Database: Gene Ontology annotations
Description: A protein complex consisting of cyclin D3 and cyclin-dependent kinase 6 (CDK6). Cyclins are characterized by periodicity in protein abundance throughout the cell cycle. Cyclin-dependent kinases represent a family of serine/threonine protein kinases that become active upon binding to a cyclin regulatory partner.
Identifier: GO:0097133
Parent terms: is a cyclin-dependent protein kinase holoenzyme complex
Aspect: cellular component
Evidence codes: IEA electronic annotation

Genes annotated directly (2):
- CCND3 (cyclin D3): part of, IEA
- CDK6 (cyclin dependent kinase 6): part of, IEA
